# A673

Organism: Homo sapiens
Source: Harmonizome dataset GDSC Cell Line Gene Expression Profiles
Set type: cell line
Association: gene-cell line associations by differential expression of gene across cell lines
Measurement: gene expression by microarray

High expression (257):
SMPD1, DKFZP564C152, SALL2, NRDC, CACNG3, DNAL4, HOXD9, ZXDC, C6, LRCH3, TBC1D15, POLDIP3, ADGRG2, HOXD11, POU3F1, ARFGAP2, TRMT9B, PHF21A, FZD4, CSPG5, DAB1, ALDH1L1, CRLF1, SLC30A3, DPF2,
TGS1, FADS2, OPLAH, SIM2, NPTXR, TAF6L, FCGBP, LONRF1, FNBP4, WDR70, LIN7C, PKP1, EFNB1, FADS1, CNMD, CD248, PPM1F, PLD3, DIAPH3, KCNAB1, ADRB3, KDSR, NKX2-2, OLFML3, TRIM3,
ALDH4A1, ATG13, LEPROTL1, NDUFS3, ARC, CYRIA, KHK, CRY2, MADD, PEX16, HOOK1, MAP2K5, TNFAIP6, GRIK5, GYG2, NTNG1, KATNB1, RAX, ABTB2, PCSK2, RGL1, CHST1, ZNF408, SIDT2, VPS28,
PEG3, TPSAB1, SAMD14, RERE, EPS15L1, NHLRC2, HTR1F, SORD, CHD3, GLG1, TRPC4, SLC24A3, PCDH17, ZC3H13, COG7, MGMT, GSTM1, MRPL57, CAMK1G, KCNN1, NELL2, CYTH2, GSTM2, BCKDHA, C7,
GLCE, GRK5, ACOX3, FCGRT, OLFM1, SIN3B, NDST4, ALDH9A1, GRIK2, ZNF444, CAD, HOXD3, WWOX, COG4, POU3F3, DLGAP1, LDB2, PCDH11Y, ABHD6, JAK1, ISYNA1, CD99, VPS4B, CACNA1H, BTBD2,
KAT7, PENK, DKK2, CCND1, CCS, COL21A1, LTBP4, LIN7B, MAGED2, CARD8, GTPBP3, CYC1, SMG6, ESS2, SLC26A2, ATP1B2, CADPS2, LPAR4, MARCHF1, YPEL5, PAPSS1, SULT1E1, MUM1, HSD17B12, GRP,
SMARCC2, RCOR1, ADRA1D, MGAT4C, MIER2, ZIM2, MED16, DLG2, RAP1GAP, HOXD4, PPFIA3, EDNRA, SLC5A6, NPAS3, RIPPLY3, TIPARP, MACROH2A2, B3GNT1, SLCO5A1, KBTBD4, ASMTL, MAGED1, PIAS4, NAT10, ATF5,
ZMYM3, AKAP7, ITM2C, PDE4A, EGFL7, CKAP5, RPH3A, LMO2, DNAJC12, IPO5, SGSM3, ITM2A, ADD1, SMR3B, PRG4, RABGAP1, AMBN, GSTM4, SMARCC1, SIRT4, NPY, NOSIP, NPY1R, ELOVL6, COMMD9,
KCTD2, ERCC1, PPP1R1A, CARHSP1, CTDSP2, KLHL22, LRP6, PRKCB, TLE2, NR2F2, DAPK1, EFS, INTS6, ZIC3, POU4F2, PLA2G3, FNBP1, CHN2, ELP4, TCF12, FZD1, SGSM2, FKBP8, MDFI, MKS1,
PMF1, NRGN, HOXD10, CCDC106, EGR4, ENPEP, NME4, CBX8, SREBF2, CLASP1, CDC40, NTAN1, TTC17, BRINP2, COLGALT2, WDR18, VPS4A, ARHGAP1, SPSB3, MYL6B, DOK5, GDF11, FHL3, TNS1, PHACTR4,
SSR3, DLX2, CALCB, CA11, SCRIB, SLITRK3, WASF1

Low expression (142):
- TMEM165 (transmembrane protein 165)
- LTBP2 (latent transforming growth factor beta binding protein 2)
- LRP8 (LDL receptor related protein 8)
- GCNT2 (glucosaminyl (N-acetyl) transferase 2 (I blood group))
- POLR2K (RNA polymerase II, I and III subunit K)
- ATP6V1C1 (ATPase H+ transporting V1 subunit C1)
- RNF146 (ring finger protein 146)
- BECN1 (beclin 1)
- PFKFB2 (6-phosphofructo-2-kinase/fructose-2,6-biphosphatase 2)
- TTC12 (tetratricopeptide repeat domain 12)
- AGPS (alkylglycerone phosphate synthase)
- B3GNT2 (UDP-GlcNAc:betaGal beta-1,3-N-acetylglucosaminyltransferase 2)
- C1GALT1 (core 1 synthase, glycoprotein-N-acetylgalactosamine 3-beta-galactosyltransferase 1)
- TAP2 (transporter 2, ATP binding cassette subfamily B member)
- EXOG (exo/endonuclease G)
- MTHFS (methenyltetrahydrofolate synthetase)
- IL1R1 (interleukin 1 receptor type 1)
- EIF2B1 (eukaryotic translation initiation factor 2B subunit alpha)
- YWHAZ (tyrosine 3-monooxygenase/tryptophan 5-monooxygenase activation protein zeta)
- PBX3 (PBX homeobox 3)
- ASCC2 (activating signal cointegrator 1 complex subunit 2)
- PPT1 (palmitoyl-protein thioesterase 1)
- TMEM59 (transmembrane protein 59)
- EPHB1 (EPH receptor B1)
- AGT (angiotensinogen)
- SLC25A32 (solute carrier family 25 member 32)
- CHCHD3 (coiled-coil-helix-coiled-coil-helix domain containing 3)
- SS18L2 (SS18 like 2)
- SLCO1B1 (solute carrier organic anion transporter family member 1B1)
- GDE1 (glycerophosphodiester phosphodiesterase 1)
- F12 (coagulation factor XII)
- ADORA1 (adenosine A1 receptor)
- PRKCE (protein kinase C epsilon)
- KLK2 (kallikrein related peptidase 2)
- DPYS (dihydropyrimidinase)
- SH3TC1 (SH3 domain and tetratricopeptide repeats 1)
- ABHD5 (abhydrolase domain containing 5, lysophosphatidic acid acyltransferase)
- OAS2 (2'-5'-oligoadenylate synthetase 2)
- POSTN (periostin)
- STAT5B (signal transducer and activator of transcription 5B)
- NUDT9 (nudix hydrolase 9)
- PSMB3 (proteasome 20S subunit beta 3)
- CDC27 (cell division cycle 27)
- CYP1A1 (cytochrome P450 family 1 subfamily A member 1)
- DNAH3 (dynein axonemal heavy chain 3)
- PTPN3 (protein tyrosine phosphatase non-receptor type 3)
- HNMT (histamine N-methyltransferase)
- GYG1 (glycogenin 1)
- PTH (parathyroid hormone)
- CFAP44 (cilia and flagella associated protein 44)
- ZNF706 (zinc finger protein 706)
- YIPF1 (Yip1 domain family member 1)
- EDNRB (endothelin receptor type B)
- IL15 (interleukin 15)
- KCNJ5 (potassium inwardly rectifying channel subfamily J member 5)
- SPAG1 (sperm associated antigen 1)
- LAPTM5 (lysosomal protein transmembrane 5)
- GNAO1 (G protein subunit alpha o1)
- TGFA (transforming growth factor alpha)
- SUCLA2 (succinate-CoA ligase ADP-forming subunit beta)
- RIPK2 (receptor interacting serine/threonine kinase 2)
- TSPAN15 (tetraspanin 15)
- DNAJC7 (DnaJ heat shock protein family (Hsp40) member C7)
- KMT5A (lysine methyltransferase 5A)
- PTPN18 (protein tyrosine phosphatase non-receptor type 18)
- PSMD11 (proteasome 26S subunit, non-ATPase 11)
- BRIX1 (biogenesis of ribosomes BRX1)
- FIP1L1 (factor interacting with PAPOLA and CPSF1)
- PDCD10 (programmed cell death 10)
- GALK2 (galactokinase 2)
- H4C2 (H4 clustered histone 2)
- PTP4A1 (protein tyrosine phosphatase 4A1)
- OSTF1 (osteoclast stimulating factor 1)
- TAF13 (TATA-box binding protein associated factor 13)
- UTP6 (UTP6 small subunit processome component)
- ICOSLG (inducible T cell costimulator ligand)
- FUT8 (fucosyltransferase 8)
- ABCA12 (ATP binding cassette subfamily A member 12)
- UTP3 (UTP3 small subunit processome component)
- KCTD3 (potassium channel tetramerization domain containing 3)
- AATF (apoptosis antagonizing transcription factor)
- SLC25A5 (solute carrier family 25 member 5)
- EXOC1 (exocyst complex component 1)
- MGAT4A (alpha-1,3-mannosyl-glycoprotein 4-beta-N-acetylglucosaminyltransferase A)
- PTPRS (protein tyrosine phosphatase receptor type S)
- MAN1A2 (mannosidase alpha class 1A member 2)
- SENP7 (SUMO specific peptidase 7)
- ZNF354A (zinc finger protein 354A)
- LIPT1 (lipoyltransferase 1)
- ITK (IL2 inducible T cell kinase)
- LAIR1 (leukocyte associated immunoglobulin like receptor 1)
- CCDC33 (coiled-coil domain containing 33)
- SLC16A6 (solute carrier family 16 member 6)
- SERPINI1 (serpin family I member 1)
- GGPS1 (geranylgeranyl diphosphate synthase 1)
- EDN1 (endothelin 1)
- SAMD9 (sterile alpha motif domain containing 9)
- CD74 (CD74 molecule)
- MITF (melanocyte inducing transcription factor)
- IL2 (interleukin 2)
- RBM34 (RNA binding motif protein 34)
- ANO2 (anoctamin 2)
- BTN2A3P (butyrophilin subfamily 2 member A3, pseudogene)
- UBC (ubiquitin C)
- HMX1 (H6 family homeobox 1)
- HTR3A (5-hydroxytryptamine receptor 3A)
- LY6G6C (lymphocyte antigen 6 family member G6C)
- ZNF280A (zinc finger protein 280A)
- STRA6 (signaling receptor and transporter of retinol STRA6)
- ENPP4 (ectonucleotide pyrophosphatase/phosphodiesterase 4)
- TFAP2C (transcription factor AP-2 gamma)
- ATG4A (autophagy related 4A cysteine peptidase)
- HSPA5 (heat shock protein family A (Hsp70) member 5)
- CHIC2 (cysteine rich hydrophobic domain 2)
- SFMBT1 (Scm like with four mbt domains 1)
- EIF1 (eukaryotic translation initiation factor 1)
- EEA1 (early endosome antigen 1)
- RPL19 (ribosomal protein L19)
- FAP (fibroblast activation protein alpha)
- TAAR5 (trace amine associated receptor 5)
- FUT1 (fucosyltransferase 1 (H blood group))
- CCDC51 (coiled-coil domain containing 51)
- DEPTOR (DEP domain containing MTOR interacting protein)
- SIDT1 (SID1 transmembrane family member 1)
- ATXN7 (ataxin 7)
- RAB27A (RAB27A, member RAS oncogene family)
- CSF1R (colony stimulating factor 1 receptor)
- PECAM1 (platelet and endothelial cell adhesion molecule 1)
- TLR1 (toll like receptor 1)
- NUS1P3 (NUS1 pseudogene 3)
- OSBPL10 (oxysterol binding protein like 10)
- EIF3H (eukaryotic translation initiation factor 3 subunit H)
- CENPC (centromere protein C)
- ZFP36L2 (ZFP36 like 2 zinc finger CCCH-type)
- PTPRM (protein tyrosine phosphatase receptor type M)
- CYP17A1 (cytochrome P450 family 17 subfamily A member 1)
- YAF2 (YY1 associated factor 2)
- DENND2A (DENN domain containing 2A)
- ITPR1 (inositol 1,4,5-trisphosphate receptor type 1)
- TLL2 (tolloid like 2)
- CHST11 (carbohydrate sulfotransferase 11)
- DENND2D (DENN domain containing 2D)
